Gene list: abnormal circulating ghrelin level
Species: Mus musculus (genes given as human orthologs)
Database: Harmonizome dataset MPO Gene-Phenotype Associations
Description: any anomaly in the blood concentration of the peptide hormone produced mainly by P/D1 cells lining the fundus of the stomach and epsilon cells of the pancreas that stimulates hunger and serves as a potent stimulator of growth hormone from the anterior pituitary gland; in addition to stimulating appetite and growth, ghrelin also plays various roles in energy homeostasis, neuropathy, and in the cardiovascular and immune systems (Mammalian Phenotype Ontology, MP_0011611)
Link: http://www.informatics.jax.org/searches/Phat.cgi?id=MP:0011611
Set type: phenotype
Association: gene-phenotype associations from phenotyping studies of knockout mice
Measurement: association by various assays depending on phenotype

Genes (7):
MBOAT4, HTR2C, CORT, GPR26, GNAS, SST, CSHL1
